Organism: Homo sapiens
Source: miEAA, miRTarBase mature

microRNAs (20):
- hsa-miR-6735-5p
- hsa-miR-6837-5p
- hsa-miR-1236-5p
- hsa-miR-7843-5p
- hsa-miR-1972
- hsa-miR-4632-5p
- hsa-miR-939-5p
- hsa-miR-92a-2-5p
- hsa-miR-6756-5p
- hsa-miR-3150a-3p
- hsa-miR-6763-5p
- hsa-miR-3175
- hsa-miR-6825-5p
- hsa-miR-6766-5p
- hsa-miR-6879-5p
- hsa-miR-542-3p
- hsa-miR-4436b-3p
- hsa-miR-4685-5p
- hsa-miR-491-5p
- hsa-miR-1343-5p

microRNA set: CAPS
